# ICD10:G12

Organism: Homo sapiens
Source: DISEASES (Jensen lab), knowledge channel; confidence from 1 to 5

Genes annotated directly (1):
- SOD1 (superoxide dismutase 1): confidence 4, AmyCo; UniProtKB-KW | confidence 5, MedlinePlus

Genes annotated directly: confidence 5, MedlinePlus | confidence 4, UniProtKB-KW (27):
ALS2 ANG ATXN2 C9orf72 CHCHD10 CHMP2B DCTN1 ERBB4 FIG4 FUS HNRNPA1 MATR3 NEFH OPTN PFN1 PRPH SETX SIGMAR1 SPG11 SQSTM1 TARDBP TBK1 TRPM7 TUBA4A UBQLN2
VAPB VCP

Genes annotated directly: confidence 4, UniProtKB-KW (14):
- FGGY (FGGY carbohydrate kinase domain containing)
- CYLD (CYLD lysine 63 deubiquitinase)
- NEK1 (NIMA related kinase 1)
- ELP3 (elongator acetyltransferase complex subunit 3)
- SPTLC1 (serine palmitoyltransferase long chain base subunit 1)
- LRP12 (LDL receptor related protein 12)
- MATR3-2
- KIF5A (kinesin family member 5A)
- UBQLN4 (ubiquilin 4)
- TMEM106B (transmembrane protein 106B)
- ANXA11 (annexin A11)
- CCNF (cyclin F)
- DAO (D-amino acid oxidase)
- TIA1 (TIA1 cytotoxic granule associated RNA binding protein)

Genes annotated directly: confidence 5, MedlinePlus (17):
AR, ASAH1, BICD2, BSCL2, DYNC1H1, FBXO38, GARS1, HSPB1, HSPB3, HSPB8, IGHMBP2, REEP1, SLC52A2, SLC52A3, SMN1, SMN2, UBA1
